Gene list: MP_ABNORMAL_LYMPHATIC_VESSEL_ENDOTHELIUM_MORPHOLOGY
Species: Mus musculus
Database: MSigDB 2026.2.Mm, Mammalian Phenotype Ontology
Description: any structural anomaly of the thin layer of flat cells that line the lymphatic vessels and form a barrier between circulating lymph in the lumen and the rest of the vessel wall
Exact source: MP:0010195

Members (9):
Plxna1, Sema3f, Prox1, Clec1b, Nrp2, Heg1, Cdh5, Cyp26b1, Syk
